# SCARNA17

Organism: Homo sapiens
Source: miEAA, NPInter precursor

microRNAs (2):
hsa-mir-148a hsa-mir-148b
